primary microcephaly-epilepsy-permanent neonatal diabetes syndrome
Homo sapiens, GenCC gene-disease validity submissions

Identifier: MONDO:0013647

Genes (2):
- IER3IP1 (immediate early response 3 interacting protein 1): strong (autosomal recessive, Genomics England PanelApp); supportive (autosomal recessive, Orphanet) PMID:21835305; strong (autosomal recessive, PanelApp Australia) PMID:21835305 PMID:22991235
- YIPF5 (Yip1 domain family member 5): supportive (autosomal recessive, Orphanet) PMID:33164987
